# PMC4992865-srep31603-s5.xls-CD4 0-CREB1 CREB1

Organism: Homo sapiens
Source: Enrichr library Rummagene transcription factors
Set type: gene sets mined from supplementary tables of open-access papers
Resource: https://rummagene.com/

Genes (82):
RPS16, DDIT3, CALM1, TTR, SP1, CKB, COL1A1, CREM, THRA, FASN, CREBBP, PTN, PTPN12, CNTN1, JUNB, IGFBP2, IKBKG, NCOR2, REST, TNFRSF1B, CEBPB, UBE2I, AHR, CREB1, AMH,
KIAA0408, CDK5RAP2, GDNF, SLC1A3, ELF4, RABAC1, PCSK5, GOLGB1, PKN1, CPE, CASP9, FOS, ABCA2, MAP2, SCAND1, PFN2, PLEC, MAFG, FEZ1, GFAP, CASP8, PTGES3, RBM48, IVNS1ABP, POLR2A,
NRP2, TAF9, DYNLL1, RUNX1, IRS1, CLU, CTNNA1, MEN1, HIVEP3, CCDC85B, CTNNB1, MYB, OSBP2, A2M, RIPK2, DLGAP1, SLC22A1, JUND, MMP2, MTA2, CEBPG, ATF7, NFKB1, CNTN2, DLG1,
BCAN, INSR, MAF, ZFPM1, NRP1, CHD3, DYNC1H1

Study: PMC4992865
